Capan-1
Homo sapiens, Enrichr library DepMap CRISPR GeneDependency CellLines 2023

Set type: genes whose CRISPR knockout reduces the fitness of a cancer cell line
Resource: https://depmap.org/

Genes (475):
CDC42BPA HAX1 PSMG1 ZNF479 CNFN LIG1 ISCA1 NPM1 IFITM2 POLR1G PPP2R2A RITA1 FIS1 DNAH7 HIGD2A PAXIP1 MRPL2 ATAD1 METTL1 KRT6A XAGE3 ELF3 TRIP6 KCNE3 CD58
CYB5B TACC3 INTS4 PPP2R5C NFE2 MRPL14 WWTR1 PRUNE1 RHOA STRIP1 LST1 KLF3 HELZ UAP1 TSPYL5 MSL1 GFM1 COXFA4 CIP2A COX10 H2AC7 SLC2A1 GNB2 CYFIP1 MICOS10
GRAP SAMD4B CUL2 WARS2 VPS26A FBXO11 FCGR1A SPRR1B KRT83 CTSK IDH3A H4C5 GPATCH1 THRAP3 C19orf25 LIG3 PNISR WDR73 PCM1 EMC4 ATXN7L2 PHF12 ATP5MG RAB10 RRAGC
DCTN1 CITED4 CCP110 INS MED19 RPSA GIGYF1 MRPL50 LUC7L2 CERS2 ZNF486 ASS1 CDK6 IRF2BP2 BIRC2 ZFC3H1 NXT1 SMAD2 HSF1 PHC1 RPL35A FAM131C LAMTOR4 ACHE ANAPC13
VMA21 CYC1 FPGS EFR3A NFYA MRPS7 PALB2 IGLON5 UBA5 CSDE1 YPEL1 DARS2 LENG1 ACVR2A NFE2L2 YJEFN3 NFATC2IP ESRRA CUL4A CHTF18 NISCH INTS15 ENO1 PRPF39 SMARCA4
ZNF676 ZC3H10 MYO1H PEF1 SLC6A8 TAFAZZIN ACTR1B EPOP FAM204A NPEPPS ARHGEF5 MED24 PPME1 LCE1B CIAO2A TNPO1 PRRC2A NARS2 DEFB129 SETD2 STXBP3 RARS2 KRTAP9-6 KRTAP5-3 ASF1B
RPRD2 POLQ NBN MRPL12 MRPS18B VPS4A FOXK1 SFTA2 COX11 STAG2 SETDB1 ASPM DPY19L2 MRPL47 SPNS1 AQP12B UMPS MALSU1 AHCYL1 FAM50A FBLIM1 TNFRSF8 CDC25A RPL36A RBFA
HOXC6 REV3L MRPS18C H3-4 ADSS2 RPS10 ALG8 ZNF273 TIMMDC1 IDI1 GMNN NDUFA6 CAD RNF168 MALL ZNF728 NDUFS7 NDUFA9 CSNK2A1 C17orf58 SMPD4 AP2A1 JUNB FZD5 RFWD3
IMPDH2 STX4 ZNF181 ATG9A ZGRF1 PHF23 NDUFAF2 WDR26 EIF2A HASPIN NME2 ARHGAP9 VPS37C ELMOD3 DIS3L2 COMMD8 MRPS30 NSMCE4A KRT8 PRB4 USP17L10 ZC3H12C ID1 SLC4A7 ZC3H13
ZNF706 WDR70 STARD7 SEPHS2 MRPS31 PC TRIP4 DLD POLR3D EIF1AY LTB4R KIF20B NDUFS1 NRBF2 RGP1 WDR48 NDUFA3 YTHDF2 SUMO2 H3-5 TMEM184C NME5 ZNF217 MRPS6 BCS1L
MRPS28 NDUFB2 MCPH1 LCE1F ATP5ME FADD E2F2 INTS14 FAIM PKN2 C9orf78 PFAS TSC22D2 GGNBP2 HSPA13 NDUFA5 NDUFB1 NEMF MYCBP SMG1 GATA3 NPAS4 CEBPD DCP2 NEUROD4
MIX23 SLC7A2 AHNAK ECSIT SLC7A5 GALP WFDC9 BRAT1 ATMIN UBE2W RXRA CA5A SLF2 MGAT1 CCDC43 SNRPD3 TMX2 PTH2 DENND4A KRT72 USP38 COX15 DLST ABHD13 ERCC6L
COX5B NASP LARP7 RARG CXCL2 INTS13 APH1A LIAS NDUFAF3 MLX CNOT9 MCMBP BAP1 HAP1 SHOC2 CCNF ELMOD2 RPL6 H2AC25 CWC25 COQ10B TUBB4B MRPS25 ITGAV TUT7
RNASEH2A MED7 PCBD2 CXADR QRSL1 MAEA APEX2 CFAP276 HUS1 SOCS3 ERBB2 CYB5R4 MTCH2 GART PIGW INTS10 WDR36 NUP58 ARID2 VNN2 GLRX3 PPP1R1A GADD45GIP1 TTC19 NSMCE2
VPS16 ARSK DERL3 COX6C MBTPS2 VTCN1 GNAQ EDC4 SPACA7 H4C1 RPL13A H3C4 MRPL18 RPL23A LARS2 KRAS KRTAP4-5 ARID1A AKR1B15 MRPL54 H3C11 BRK1 TRNAU1AP FAF2 GPAT2
ATF1 MRPL23 MRPL3 UBE4B CCDC32 LARP1B YAP1 H3C1 CTNNB1 ZYG11B NDUFA2 EPC2 COX18 LCE2C TLN1 CHD8 RBIS DDA1 H3-3B RPS2 HELLS SMARCD2 DDX39A RPL15 TEAD3
VPS36 RCOR1 SULT1A1 TMEM242 ZNF69 KLF5 TUBG2 NDUFB4 MRPS26 SLC39A10 DPM3 IREB2 DPCD NOA1 EIF5AL1 CCDC12 MRPS9 BIRC6 TADA2A EIF4H CISD2 TEN1 ATP5PF HNF1B MRPL42
GATB RAB7A RBM10 METTL17 VIPR1 CD276 UXS1 NCKAP1 ITGB5 NSMCE1 RRN3 CMAS RNASEK DMRTA2 NDE1 NIPBL SSBP1 S100A9 SIGLEC11 YWHAZ HARS2 ILK FAR2 CFAP144 ITPK1
EGFR MAPK1 EEF1A1 MYBL2 DPM2 METTL15 STEAP2 ZBTB2 C2orf68 TPTE2 UBA6 NAMPT RMND5A POLG2 ZNF844 SPRR1A EMC1 DHX30 RPL7L1 SDHB UBE2H TGIF1 NDUFA1 TOX4 VPS4B
